microRNA set: positive regulation of apoptotic process in bone marrow cell (GO:0120132)
Species: Mus musculus
Database: miEAA, GO Annotations mature

microRNAs (1):
mmu-miR-146a-5p
